Organism: Gallus gallus
Source: Gene Ontology annotations
Aspect: molecular function
Evidence codes: IBA biological aspect of ancestor; IEA electronic annotation

Genes annotated directly (1):
- PPCS (phosphopantothenoylcysteine synthetase): enables, IBA; IEA

GO term: phosphopantothenate--cysteine ligase activity
Catalysis of the reaction: CTP + (R)-4'-phosphopantothenate + L-cysteine = CMP + diphosphate + (R)-4'-phosphopantothenoyl-L-cysteine. Cysteine can be replaced by some of its derivatives.
Identifier: GO:0004632
Synonyms: phosphopantothenate-cysteine ligase activity; phosphopantothenoylcysteine synthetase activity
Parent terms: is a acid-amino acid ligase activity
